Phenotype: embryonic/larval ganglionic tracheal branch 7
Species: Drosophila melanogaster
Database: FlyBase phenotype annotations (phenotypic class, or the anatomical structure affected)
Description: Any embryonic/larval ganglionic tracheal branch (FBbt:00000325) that is part of some tracheal metamere 7 (FBbt:00005032).
Identifier: FBbt:00000333
Synonyms: GB7
Parent terms: is a embryonic/larval ganglionic tracheal branch; part of tracheal metamere 7

Genes whose perturbation gives this phenotype (2):
- tkv (thickveins): tkv<8> (embryonic stage) PMID:7720555
- unpg (unplugged): unpg<r225> PMID:8582298; unpg<r37> PMID:8582298; unpg<r1> PMID:8582298
